Organism: Homo sapiens
Source: Harmonizome dataset JASPAR Predicted Human Transcription Factor Targets 2025
Set type: transcription factor
Association: target gene-transcription factor associations predicted using known transcription factor binding site motifs
Measurement: association by computational motif search

Genes (1541):
AKAP17A, OPN1MW3, H4C15, FABP9, DDI2, OR8H2, COPS2, H3C7, TUSC3, GUCY2D, GABRA1, ITGA10, FCRLB, API5, PP2D1, OR4K17, BUB1B-PAK6, OR4K5, PITRM1, OR8I2, GPR141, OR2L5, OR8U1, KRT24, SLC38A1,
TRAFD1, GMNN, OR10K2, EVI5, OR4K14, TTC39C, ADH7, FCER1A, OR1Q1, STRADB, OR2L2, HEPACAM2, HYAL4, ABCA10, MYRFL, OR4N5, ABCG1, ZFP37, TOX4, PRR20E, DOT1L, TAAR8, FGF12, HTR3E, ZFAND2B,
GMNC, ASB11, GOLGA8N, MRPL48, RIPOR1, YY2, CPA5, GSTA5, PTPRQ, UBA3, ENTHD1, OR4C6, ZRANB1, TRIM64, VPS72, CCDC152, TMEM225B, MAPRE2, SMARCAD1, NPVF, GRID2, OCLN, SLCO1B1, EMB, SLC9A4,
ZNF117, ELMOD1, ERV3-1, OR8S1, DHRS9, TAX1BP1, TAS2R10, CATSPERB, SPTA1, MSR1, DEFB114, PMEL, OR4P4, CRB1, EYS, CYLC2, PLN, ETFBKMT, POLR1B, OR4Q2, DDX60L, LRRC70, EPYC, OVCH2, OR2J1,
RBMXL2, THEMIS, PCDHA6, P2RY12, COL4A2, SHROOM3, TMPRSS11F, PFDN4, OR5AR1, PCDHB11, GNL3, LYRM9, PCNX4, UBE2E3, ICE1, OR6N1, OR2J3, OR2T5, PDK4, CST8, ETFRF1, DNAI7, SLC15A5, FAABTP, ZMPSTE24,
MEF2C, LIPI, OR10K1, SLC25A46, CD163, FYCO1, TRIM22, LPAR4, IFNAR1, SLCO1B3, PDE8B, OR6Y1, OR4L1, GJE1, ZNF536, CNTNAP2, SSU72L6, ZFHX4, GRIA1, CLDN12, OR52A1, CYP7A1, OR4N2, ZNF519, OR9K2,
RASSF6, SRI, NKAPD1, RNASEL, IQCJ, ZNF664, SPRY1, BRD3OS, PCDHA5, HEY2, HLA-DQB2, RGS1, KLHL41, SLC13A1, DUSP28, IFNE, POSTN, COL14A1, SUGCT, OR2L3, OR5I1, GYS2, LUZP2, FABP2, LYRM7,
IDO2, NEBL, CMKLR2, GLYATL3, CLEC7A, PRKG1, A1CF, OTOL1, CR1, ARHGEF10L, GPRC6A, GPHRA, LYG2, CERKL, GRWD1, GLMN, ARHGEF26, SNRPN, MYH4, IGSF5, ARTN, SFTA2, SLC38A9, IFNG, KCNJ2,
CRISP2, MMP12, RBBP5, OR6C3, NR2F2, RNF20, OR4M2B, PGAP4, SPATA9, MAGOHB, LRRC69, PFKM, JAK2, HTR4, ANGPTL3, OR2G6, OR4S2, ZC3HAV1, SELENOI, ANGPTL1, FCRL5, TIPARP, DSG1, DCN, OMD,
AGR3, TRIM49D2, HINT3, OR6C6, S1PR1, HSD17B2, KRTAP4-9, LOC100996750, PCDHB13, ZNF770, PSMA7, KLF7, H2BC4, AMBN, OR52J3, RBMX, NNT, OR5AL1, CCR2, MRPS35, KRT28, OR4Q3, CADPS2, GLIPR1L2, DLC1,
CHURC1-FNTB, TMEM52B, FGF7, KRTAP21-1, OR2A14, SCPPPQ1, MAGED4, STX19, MAGT1, MLANA, TMPRSS4, CDK7, DCT, AKR1E2, SLC22A7, APOL3, RFPL4AL1, SPRYD4, RFPL4A, WDR76, CACNG8, ETNK1, MFAP1, PMF1-BGLAP, CPNE2,
OR4F17, NIPSNAP3A, TRIP4, RRAGB, TRAPPC3L, PCLAF, NDEL1, TSPAN19, ABCB1, C6orf89, LRRIQ1, KIF2B, SLC5A12, FNDC7, HECA, ZMAT4, DTHD1, FAM47E-STBD1, RBM33-DT, STARD3NL, FANCC, UNCX, MS4A1, TRPM8, GNG11,
METTL2B, ASB14, APOOL, FAM240A, GOLGA8T, GOLGA8H, GOLGA8J, CD200R1, TAAR9, NDNF, OR5L1, OR2AP1, DUXB, GOLGA1, DNM3, GJA8, PEX7, SCYL2, CLEC17A, ZNF124, FOXC2, FMO4, DEFB130A, SALL4, ANKUB1,
ZBBX, EIF4EBP2, CUBN, KIAA0408, TBL1X, OR10AG1, OR2L13, UBN2, MTR, CDC42EP3, OR8J3, DCD, OR5T3, ERMN, BPIFC, HTN3, CENPF, MACC1, REPIN1, NME9, KRT23, LURAP1L, COL4A6, COL4A5, MYH15,
PGC, OPN5, MYPN, MYH1, GALNTL6, OR4A47, ABCB5, GULP1, COL28A1, VAPB, TTC36, TPBG, FGL1, SULT1B1, ACSS3, TRIM6-TRIM34, ERCC1, POLR3F, DEFB107B, DEFB110, PRKG2, ERMP1, OR4K2, CASP1, DMAP1,
CXXC4, IMMP1L, OR5H6, PCDHB14, CCNG1, GZMH, LEKR1, TRPC1, GOLGA8Q, MGA, OR7A5, NPFFR2, EHF, PLGLB2, CLCA4, AGPAT5, GABRG2, OR8K1, CTIF, NMUR2, ERC2, SERF1A, SERF1B, OR10A4, TRPS1,
TMPRSS11D, NEO1, OR7C1, PABPC5, MRNIP, DEFB130B, SSU72L5, RGS18, OR10G7, ADAMTS13, MC2R, GTPBP1, GIMAP2, SLC26A3, REXO2, CLEC3B, DMXL1, TMEM178A, VSIG2, IMPG1, SPDYE8, DORIP1, INVS, CHGA, ZNF681,
TSPAN6, FTCDNL1, FOXN3, HFE, PLCL2, PIH1D2, ZNF670, ZNF292, RAVER2, VLDLR, GNAO1, CA1, HSD3B2, TM4SF4, PCDHB6, CTR9, BCAP29, IL9, RB1CC1, VWA2, OR5D18, FER, TMPRSS15, OR2W1, HGD,
OR5K2, LRGUK, RTCA, CCDC169-SOHLH2, ANO5, BMP10, H2AC11, OR56B2, ASCL3, PTPRU, KNL1, KRTAP2-2, OR52N4, LGALS9C, LSM6, GLRX5, EFCAB3, UGT3A1, SCN3A, IL36RN, PM20D1, GEMIN8, TECTB, RNF133, AFF1,
CRYGS, NAPG, PSMC2, OR10A3, SYK, HTR3B, OR5M3, CSGALNACT2, WDCP, ITPRID1, TRIM51G, SMIM19, CAPZA2, MAP3K19, OR10R2, BTNL2, ARHGAP24, PCDHGB4, TYRO3, USP30, CYP2C19, OR10G9, OR4C45, CEP41, ABRACL,
MPP2, CACYBP, BMP4, DLAT, LMO1, PCDHB3, ZEB2, OR8A1, SOX4, TAS2R3, OR4N4, STXBP3, SLC11A2, ARFIP1, DMAC1, ZNF892, CFH, ABLIM1, ADGRL2, SEC14L3, OR4C15, OR4K15, EQTN, OR2A1, PCDHA4,
TEK, JHY, H2BN1, SORBS3, SKA3, OR8B8, IBSP, XIRP2, PI3, DCTN3, TM9SF4, PIK3C2G, ADAM28, SGMS2, NEUROD1, SPINT4, ENAM, OR6C2, IL31RA, ITFG1, PRKCH, CYLC1, MGAT4C, TVP23C-CDRT4, OR5B2,
GPR65, MRPL15, KRTAP19-3, OR4M1, OR5A2, IL18R1, GLIS3, ANKEF1, MRPL54, CRISP3, OR52H1, LGSN, TMEM106A, SNU13, PPP1R2C, CFI, CLCA1, ARHGEF7, CEBPZOS, EIF3F, DDX3Y, CEP128, DSG4, OR4F15, OR2A7,
RGS21, TAFA2, DRC8, TSPAN13, TMPRSS11B, RTTN, AZIN1, RMND1, OR8B12, SULF1, FZD2, OR5AS1, PHF5A, ZNF718, OR2J2, MRPL50, COQ10B, AKAP1, OOSP4A, DCPH1, ZPBP, DAPL1, OTX2, CENPI, SP5,
GNAT3, TMEM191B, BTN1A1, CLEC12A, TRHDE, SLC35A1, RPL21, OTOR, PHEX, THSD7A, ZNF596, ANKAR, CARD6, OR6C65, TRPC6, CEP290, VCX3B, OR9H1, ITGA4, MFSD11, TBK1, PNKD, MIER3, MNAT1, SMC6,
TAAR1, ALKBH8, KLRC4-KLRK1, AKR1C1, ZNF727, OR8G3, CDC14A, DDAH1, DTX3L, RPE65, VWA5A, KIF20B, KDM3A, CAPN13, RUNX1, ATP6V0D2, SMCP, ITGAV, OR14J1, DLX1, CHCHD2, SCO1, SULT1E1, PCDHA10, IL15,
LRRN3, OR9I1, MPV17L, OR8H3, OR5L2, CLPSL1, MFN1, FRMPD4, MSRB3, RNASE9, GPA33, PCGF6, CR2, NDUFA8, NBPF19, GFRA1, CD200R1L, VANGL2, NKAPL, CRYAB, OR7C2, CDKL4, TRPA1, SAMD9L, L3MBTL1,
ASB4, KLB, MIPEP, CAPN7, FKBP14, HLA-DMB, FAM204A, SMU1, OR13G1, GLRB, IGSF6, NFATC4, ACY1, RRH, PCDHGA3, PCDHGA7, HESX1, RPL4, OR2M3, GLRX2, HDAC1, OR1B1, DEFB119, FUNDC2, ACAD10,
WFDC10A, AGBL5, ADAM20, ALG13, CEACAM21, CREB5, XPOT, IQCB1, DSCAM, CDC73, SPINK14, NUDCD1, HMSD, DUSP12, UGT1A3, TMEM176B, TAS2R9, PM20D2, GPR87, AP5M1, ZNF585A, MTFP1, TMEM126A, EIF4H, TUT7,
C8B, COPS3, FBXO45, MAPK6, VHL, TDRD15, ZBTB8A, BLID, MPZL3, TSPAN32, TSPAN33, PAQR3, SLITRK4, SLITRK5, PPFIBP1, CDC42SE2, SULT1C3, THEM4, METTL2A, DBF4B, SMTN, DSPP, DEFB105B, CPLX4, ADH6,
OR2G3, MRO, TPX2, OR5V1, GNG12, ACTL7A, CYLD, UQCRHL, ZNF107, OR4K1, OR10A7, AMTN, GLYAT, FAM24A, RXFP2, OR11H7, PDE6H, KLRC2, EDA, LIPK, NUBP2, ING4, PCDHGC4, CNOT10, TRIM49C,
ZNF267, MCM3AP, ABCC10, MALRD1, HRNR, CLDN17, MSL3B, CSNK2A2IP, OR5D3, GGA1, NAT9, RAPGEF3, CHMP6, CRNKL1, GFRAL, PPIG, RBM27, MUC15, APBB1IP, SMR3A, GABRR2, ZNF620, KRT222, UBQLNL, CMC2,
OR5T1, OR2T11, CNBD1, DEFB112, PMEPA1, IFI16, BCAS4, ZBED3, NUP133, GABRG1, MMP10, IL33, CD101, SNX12, ZNF619, CLEC2D, RNASE7, STEAP2, PRR27, CLCN5, GIMD1, RFTN2, BRINP2, TNFAIP3, DEFB106A,
OR13D1, ADAD1, NEU3, BCS1L, PCDHGB3, CD163L1, CUTC, ATP11C, KLRC1, ABCC9, CFHR3, TAS2R39, CSDE1, PTP4A1, CXCL11, GHRHR, MON1B, POU2F1, OSTN, ZNF444, RPS8, FMO3, CSN1S1, CLDN14, TNFRSF11B,
PRXL2A, GRAMD2B, MARCHF9, CFAP73, MIURF, SPATA31F1, SLC38A12, SRD5A3, PSMB1, COBLL1, INSL5, CTAGE8, SOSTDC1, PAGE5, DBR1, EED, LRRC19, POLN, APBB2, PSKH2, OR5D16, WDR41, ZNF708, FBXO38, OR9Q2,
PAG1, PRSS56, ZFP69, SLC24A4, DCAF8L2, TMEM156, OR10G3, SAYSD1, WFDC11, ANKRD44, PLXNA4, CHD1L, CMTR1, HAUS3, SLC16A9, UGT1A5, CD40LG, CD1E, FCGR1A, DYRK1A, LRRTM3, KRTAP22-2, MTMR9, TFEC, IL38,
RSPH4A, BAZ1A, SLC2A2, SEMA4B, PRPSAP2, PCDHGA9, SEPTIN14, MRPL58, RARS1, STRIT1, SLC18A1, SYT1, SERPINB8, ALDH1B1, CTSS, ROCK2, POLR3B, PRKDC, STK38L, PREX2, KRTAP21-3, HTR2A, OR51F1, KRTAP10-8, MEST,
GALNT3, MRGPRX3, OR14I1, PCDHGA12, DEFB105A, OR2B11, PRAMEF9, TAS2R16, TTLL3, AOX1, FMN2, SDCBP, ARSF, PBOV1, FKTN, FETUB, NME5, ATG10, KRT25, SEC23B, KITLG, DUXA, MEP1A, ATP13A5, OR4F6,
DNASE2B, KRTAP23-1, PHKA1, ZNF775, CTNNBL1, TRMT11, ZNF705B, OR8G1, GC, GCG, ANO3, OR9G9, TMLHE, A4GNT, ARID1B, STATH, HAO1, NECTIN3, NUDT4B, H3C13, DEFB109B, OR4N4C, ARL9, RAD54L, IL18,
HTATIP2, KIF6, KIF7, MPV17L2, ZNF546, MARCKS, BMX, ACSM1, OR4D10, ARHGEF9, GSTO1, LARP1B, MYRIP, JCHAIN, KCNIP1, TNFAIP6, CTNNB1, OR2B6, ADAM32, BTN3A3, SRSF3, ERI1, OR51B4, OR2L8, CEP135,
FPGT-TNNI3K, SYNGAP1, CRYBG1, INTS6L, H2BC11, PTPMT1, LRIF1, IFT88, FKBP1B, MGP, IL26, ELP4, ERVV-1, KLHL15, WDR11, FANCB, HOXA4, RIPPLY2, DCTN6, LRRK2, PCDH10, CCL18, FIBIN, UTP14A, PROSER1,
ARPP19, RPS6KB1, SCRN3, OXSM, CYSLTR1, LAPTM4A, FLVCR1, OR2T12, TAF7, OR13A1, SEC11C, TRPM3, KIAA0825, TJAP1, TUBD1, ATXN7L3B, AMACR, LANCL2, ANKRD30B, TMEM167B, RNASE3, MRRF, TENM3, FBXL15, TMC1,
CLCN3, LMBRD1, CDK10, DTNA, CEP97, OR4C13, TMEM218, USP53, ADGB, MYOM2, SNX7, DRAM2, ASB18, ZNF41, FDX1, CASP4, ZNF462, OR4C3, TMEM244, ASB15, TAS2R7, ANGPT2, PCDHGA10, IL12RB2, IFIT1,
SNX24, PRRG4, SUMO4, OR6K6, MYOT, KRTAP15-1, TNPO1, CFC1, OR52E1, DOK5, VDAC2, OR6C68, PRR23D2, MOSPD2, UFL1, TRPC7, MYH8, GPR34, C3AR1, RTRAF, GET1, SLF1, PPP4R3C, LINC02610, CIRSR,
GOLGA8B, VPS13A, WDR17, ARL13A, SERPINI2, DMRTA1, ZNF595, CCDC179, TECPR2, IL33R, SPATA7, OR5D13, SPINK8, UGT2B10, DYNC2LI1, KLHL4, KLHL8, CTLA4, ACRV1, MBOAT4, FEZF2, FOSB, DNAJC21, NUTM2G, SULT1C4,
GALNT15, GALNT18, KCNK18, PRC1, GALNT5, DKK2, KRTAP4-8, PCDHGA11, SDC2, SYNGR1, PBX1, SLC39A14, MUC20, SLC35B1, OR52B6, OR1L1, OR1L3, SENP5, KCNMB3, PGAP1, TNFSF11, CSTL1, EPC1, PPP1R11, KRT20,
KRT26, SPAM1, CDH6, FMNL1, NYAP2, NUSAP1, FPR1, GSPT2, PCDHB16, RAB11A, FIG4, INO80B, VIM, PIK3C3, HOXC4, KCNAB1, TLR4, FURIN, HIF1AN, MSGN1, PRPF38B, OR52E5, CINP, NOSTRIN, CWC22,
SPRR2A, CXCL10, PLG, SUCLG1, CFAP65, PLAAT3, PLPPR5, H2AP, KDM4F, SSU72L3, SPMIP7, QTMAN, FUBP3, TMC5, TMEM252, QPCT, EFCAB11, PHLPP1, MTUS2, TLR10, TDP1, SEMG1, OR7G2, ZKSCAN2, FUT5,
MMP1, MYCN, TNMD, NLRP4, DEFB127, SPAG6, MYO1B, GTPBP8, OR4C11, TACC1, HAUS2, OR12D2, ATP1B3, FFAR4, LRRC57, TNFSF15, TRO, CARD18, TXLNB, OR11H4, CSRP3, LDHB, PLEKHG7, OR5P2, MBNL2,
KBTBD11, RAB44, IFT22, SLC25A16, LIX1, DTX4, SLC9A9, TBX6, AASDHPPT, NPIPB8, CSF1, SHPRH, RGMB, PCNX1, DLGAP5, AGXT, IFI35, ZNF674, COL5A2, KCTD6, BDNF, NUDT19, TDRKH, WASF2, EHHADH,
OR5K3, CYTIP, ZCCHC8, PRPS1L1, FASLG, INSL4, LRRC3, TCP11X2, NUP214, SUPT20HL1, ZNF138, OR3A1, LCE2C, RERGL, GHRH, SP9, TAS2R13, GPR21, TCHHL1, CCDC141, OR2B2, SLC22A15, PTPRC, NXPE1, TLR8,
BPHL, SOCS4, SLC35A3, OR10C1, OR5M1, CEP164, CXCL13, LDB2, RSRC1, SLC35F1, SIGLEC16, FCRL1, CTXN3, SAMD9, ANKFN1, CLEC4G, PRAMEF14, ZNF135, MPZL1, KCNJ16, ZNF766, RASSF8, CXCL6, XCL1, GSX2,
SPINK6, N4BP1, CYB5R2, TMEM212, FPR3, COX7B, TTR, OR6F1, SELE, TASL, EEIG2, POU2AF2, PBLD, RMDN3, OR51F2, ALDH8A1, OR5AN1, CRK, TYRP1, MGAM2, OR7A10, TRIML2, CTSV, AICDA, SFRP4,
PCDH18, NEDD1, SBDS, KRTAP19-4, NBPF4, CHRFAM7A, UGT3A2, ACTR10, ANKRD33, UBR1, DNAJB6, HIGD1B, PPP2R3C, ARRDC3, RPL38, DIRAS3, OR2A42, ENPP4, CETN3, NAMPT, KIT, OR8D2, ANXA10, GZMK, C1QTNF2,
NTPCR, YAP1, ZNF728, OTOA, SLCO1B3-SLCO1B7, CIMIP7, HEMK2, KDM1A, FUBP1, SAMSN1, IL21, TYR, MOB4, HSD11B1, F13B, FGB, SH3GLB1, DNTT, PCDHGA6, RPS26, DEFB4B, WDR44, ZNF3, HHAT, ALPK3,
BDH1, OR6C74, FAM47C, OR10W1, SUN3, DNAJB4, LRRC39, OTOGL, HSFY1, TGM6, KRTAP9-8, DCAF15, TMEM184C, EMCN, BRPF3, CYSTM1, MCU, MBTPS2, PEX19, OR10A2, SSTR1, TMEM176A, CD19, N4BP3, RAB9B,
USP25, OR6C76, TMEM14B, ARHGDIB, FRMD7, TBP, GLYCTK, DESI2, ARHGAP19, FGFBP2, RBMS3, OR7D4, TAF1A, SYNPR, SLC25A4, IFIT1B, CYP2C9, NTS, RRS1, SQOR, MCUB, FYB1, ZNG1A, TAFA4, TEX46,
PLA2G5, KCNA2, SLC35F3, MOBP, GDAP1, ALDH3B2, CDH19, CST9, MXD1, CHAF1A, ISCU, HADHB, UPRT, SIX3, ZNF852, COX7C, UGT2B28, TSPAN4, FMO1, MARCHF10, LNC-LBCS, PHACTR1, KRTAP1-4, DHRS13, OR4D6,
PEX11G, AGAP4, OSBP2, MAPK4, P2RY13, CNKSR2, CNOT12, CXCR5, TFAP2B, APPL2, BAG2, FZD6, ERP29, KRTAP9-7, ZC3H11B, IL23R, ABCA5, SCN8A, NCK2, SLC39A12, FABP7, CRISP1, TMTC3, ZNF17, TXLNA,
PCDHA1, PAK4, UGT2A2, ARHGAP5, LECT2, ARHGAP18, LYPLAL1, VN1R2, KYAT1, VEGFD, CFAP299, OR14L1, TRHR, KDM8, AARSD1, ESYT3, ZFP64, ZWINT, ABCA12, USP34, TGM3, CPT2, SGCA, LOC105378220, DPPA3,
MYL6B, NXT2, PAPPA2, ATP1B2, ZNF713, OR2AG1, CNTNAP5, ANKRD22, PPIL1, GLCCI1, IFIT3, MAP1LC3C, DMTF1, PIK3AP1, MOV10L1, PCDHGC3, RNF144B, TUBGCP4, APH1B, ZSCAN5C, OR8J2, GPC3, PLD3, CDCA4, PPIAL4E,
DISP1, HSFY2, KRTAP8-1, UCHL1, SCTR, MUC21, OR4C16, WDR54, KLRC4, PIGA, REG3A, PA2G4, OR2AT4, IQCF5, TMEM106B, SCYGR2

Set: HOXC8
homeobox C8. This gene belongs to the homeobox family of genes. The homeobox genes encode a highly conserved family of transcription factors that play an important role in morphogenesis in all multicellular organisms. Mammals possess four similar homeobox gene clusters, HOXA, HOXB, HOXC and HOXD, which are located on different chromosomes and consist of 9 to 11 genes arranged in tandem. This gene is one of several homeobox HOXC genes located in a cluster on chromosome 12. The product of this gene may play a role in the regulation of cartilage differentiation. It could also be involved in chondrodysplasias or other cartilage disorders. [provided by RefSeq, Jul 2008] (NCBI Entrez Gene Database, 3224)
Link: https://ncbi.nlm.nih.gov/gene/3224
